# plus-end directed microfilament motor activity

Organism: Sus scrofa
Source: Gene Ontology annotations
Aspect: molecular function
Evidence codes: IBA biological aspect of ancestor

A motor activity that generates movement along a microfilament towards the plus end, driven by ATP hydrolysis. The minus end of an actin filament is the end that does not preferentially add actin monomers.

Genes annotated directly (1):
- MYO10 (myosin X): enables, IBA

Identifier: GO:0060002
Synonyms: barbed-end directed actin-filament motor activity; plus-end directed actin-filament motor activity
Parent terms: is a microfilament motor activity
